Organism: Homo sapiens
Source: miEAA, NPInter precursor

microRNAs (1):
- hsa-mir-320a

microRNA set: NONHSAG003621
